Organism: Danio rerio
Source: Alliance of Genome Resources disease annotations
Evidence codes: IEA electronic annotation

Associated genes (2):
- ptena (phosphatase and tensin homolog A): implicated via orthology, IEA based on PTEN (Hsa), Pten (Mmu); IEA based on PTEN (Hsa) | marker via orthology, IEA based on PTEN (Hsa)
- ptenb (phosphatase and tensin homolog B): implicated via orthology, IEA based on PTEN (Hsa); IEA based on PTEN (Hsa), Pten (Mmu) | marker via orthology, IEA based on PTEN (Hsa)

Disease: Cowden syndrome 1
A Cowden syndrome that is characterized by macrocephaly, multiple noncancerous tumors and hamartomas, and dark freckles on the penis, and has material basis in heterozygous germline mutation in the PTEN gene on chromosome 10q23.
Identifier: DOID:0050657
Synonyms: BZS; CS; CWS1; macrocephaly, multiple lipomas and hemangiomata; macrocephaly, pseudopapilledema and multiple hemangiomas; macrocephaly, pseudopapilledema, and multiple hemangiomata
Parent terms: is a autosomal dominant disease; is a hemangioma; is a Cowden syndrome; is a Multiple Primary Neoplasms; is a Macrocephaly; is a Hereditary Neoplastic Syndromes
